Organism: Homo sapiens
Source: Gene Ontology annotations
Aspect: biological process
Evidence codes: IEA electronic annotation

Genes annotated directly (2):
- SIX1 (SIX homeobox 1): involved in, IEA
- PNPLA3 (patatin like domain 3, 1-acylglycerol-3-phosphate O-acyltransferase): involved in, IEA

GO term: cellular response to 3,3',5-triiodo-L-thyronine
Any process that results in a change in state or activity of a cell (in terms of movement, secretion, enzyme production, gene expression, etc.) as a result of a 3,3',5-triiodo-L-thyronine stimulus.
Identifier: GO:1905243
Synonyms: cellular response to Liothyronin; cellular response to Liothyronine; cellular response to Liothyroninum
Parent terms: is a cellular response to amino acid stimulus; is a cellular response to nitrogen compound; is a cellular response to oxygen-containing compound; is a response to 3,3',5-triiodo-L-thyronine
